hypertrophic cardiomyopathy 13
Mus musculus, Rat Genome Database disease ontology annotations

A familial hypertrophic cardiomyopathy that has material basis in heterozygous mutation in the TNNC1 gene on chromosome 3p21.

Identifier: DOID:0110319
Synonyms: cardiomyopathy familial hypertrophic 13; CMH13
Parent terms: is a familial hypertrophic cardiomyopathy
Evidence codes: IAGP association of genotype and phenotype; ISO sequence orthology

Genes annotated directly (1):
- Tnnc1 (troponin C, cardiac/slow skeletal): IAGP from MouseDO; ISO from CTD; ISO from OMIM; 1 more
